Organism: Homo sapiens
Source: miEAA, miRWalk GO mature

microRNAs (10):
- hsa-miR-335-5p
- hsa-miR-125b-5p
- hsa-miR-26b-5p
- hsa-miR-192-5p
- hsa-miR-215-5p
- hsa-miR-92a-3p
- hsa-miR-19b-1-5p
- hsa-miR-1-3p
- hsa-miR-186-5p
- hsa-miR-204-5p

microRNA set: GO0003149 membranous septum morphogenesis
